disulfide oxidoreductase activity
Arabidopsis thaliana, Gene Ontology annotations

Catalysis of the reaction: substrate with reduced sulfide groups = substrate with oxidized disulfide bonds.

Identifier: GO:0015036
Synonyms: disulphide oxidoreductase activity
Parent terms: is a oxidoreductase activity, acting on a sulfur group of donors
Child terms with annotated genes: protein-disulfide reductase activity (48); glutathione disulfide oxidoreductase activity (13); thiol oxidase activity (5)
Aspect: molecular function
Evidence codes: IBA biological aspect of ancestor; IGI genetic interaction

Genes annotated directly (3):
- AT5G11640 (Thioredoxin superfamily protein): enables, IBA
- TRX z (Thioredoxin z): enables, IBA
- GRX4 (glutaredoxin 4): enables, IGI with SGD:S000005980 PMID:26483494

Further genes annotated to more specific terms (58):
- AT1G19550 (Glutathione S-transferase family protein)
- AT1G24095 (Putative thiol-disulfide oxidoreductase DCC)
- AT1G52590 (Putative thiol-disulfide oxidoreductase DCC)
- AT1G52990 (thioredoxin family protein)
- AT1G60420 (DC1 domain-containing protein)
- AT1G77370 (Glutaredoxin family protein)
- AT2G20270 (Thioredoxin superfamily protein)
- AT3G56420 (Thioredoxin superfamily protein)
- AT4G12170 (Thioredoxin superfamily protein)
- AT4G31240 (protein kinase C-like zinc finger protein)
- AT4G32580 (Thioredoxin superfamily protein)
- AT5G15802 (chaperone)
- AT5G20500 (Glutaredoxin family protein)
- AT5G36270 (miscRNA)
- AT5G42850 (Thioredoxin superfamily protein)
- AT5G50100 (Putative thiol-disulfide oxidoreductase DCC)
- ATHM2 (Thioredoxin superfamily protein)
- ATTRX4 (Thioredoxin superfamily protein)
- CXXS1 (C-terminal cysteine residue is changed to a serine 1)
- CXXS2 (C-terminal cysteine residue is changed to a serine 2)
- DHAR1 (dehydroascorbate reductase)
- DHAR2 (dehydroascorbate reductase 2)
- DHAR3 (dehydroascorbate reductase 1)
- EDA3 (DnaJ/Hsp40 cysteine-rich domain superfamily protein)
- ERO1 (endoplasmic reticulum oxidoreductins 1)
- ERO2 (endoplasmic reticulum oxidoreductins 2)
- Erv1 (Erv1/Alr family protein)
- GR (glutathione reductase)
- GR1
- GRXC1 (Thioredoxin superfamily protein)
- GRXC2 (Glutaredoxin family protein)
- GrxC5 (Glutaredoxin family protein)
- MIA40 (Cox19-like CHCH family protein)
- NTRA (NADPH-dependent thioredoxin reductase A)
- NTRB (NADPH-dependent thioredoxin reductase B)
- NTRC (NADPH-dependent thioredoxin reductase C)
- PDIL2-2 (PDI-like 2-2)
- PDIL2-3 (PDI-like 2-3)
- QSOX1 (quiescin-sulfhydryl oxidase 1)
- QSOX2 (quiescin-sulfhydryl oxidase 2)
- SELT (SELT-like protein precursor)
- TH7 (thioredoxin H-type 7)
- TH8 (thioredoxin H-type 8)
- TH9 (thioredoxin H-type 9)
- THM1 (thioredoxin M-type 1)
- THX (thioredoxin X)
- TO1 (thioredoxin O1)
- TO2 (thioredoxin O2)
- TRX-M4 (thioredoxin M-type 4)
- TRX1 (thioredoxin H-type 1)
- TRX2 (thioredoxin 2)
- TRX3 (thioredoxin 3)
- TRX5 (thioredoxin H-type 5)
- TRXF1 (thioredoxin F-type 1)
- TRXF2 (thioredoxin F2)
- TY1 (thioredoxin Y1)
- ty2 (thioredoxin Y2)
- YUC6 (Flavin-binding monooxygenase family protein)
